Disease: polycythemia due to hypoxia
Species: Xenopus tropicalis
Database: Alliance of Genome Resources disease annotations
Identifier: DOID:2835
Parent terms: is a acquired polycythemia
Evidence codes: IEA electronic annotation

Associated genes (2):
- pxk (PX domain containing serine/threonine kinase): implicated via orthology, IEA based on CG8726 (Dme)
- snx16 (sorting nexin 16): implicated via orthology, IEA based on Snx16 (Dme)
